Cell type: Vascular smooth muscle cell(VSMC), Blood vessel, Tumor vessels
Species: Homo sapiens
Database: CellMarker 2.0
Cell Ontology: CL:0000359
Papers: SM23α + vascular mural cells are essential for vessel stability in tumors and undergo phenotype transition regulated by Notch signaling. Journal of experimental & clinical cancer research : CR 2020 (PMID 32616053)
Tissue: Blood vessel
Condition: Tumor vessels

Marker genes (1):
- SM22α: experiment (PMID 32616053)
